Gene list: nuclear replication fork
Species: Homo sapiens
Database: Harmonizome dataset COMPARTMENTS Curated Protein Localization Evidence Scores
Description: The Y-shaped region of a nuclear replicating DNA molecule, resulting from the separation of the DNA strands and in which the synthesis of new strands takes place. Also includes associated protein complexes. (Gene Ontology, GO_0043596)
Set type: cellular component
Association: protein-cellular component associations by integrating evidence from manual literature curation
Measurement: association by literature curation

Genes (25):
- TONSL (tonsoku like, DNA repair protein)
- POLD3 (DNA polymerase delta 3, accessory subunit)
- ZRANB3 (zinc finger RANBP2-type containing 3)
- SMARCAD1 (SNF2 related chromatin remodeling ATPase with DExD box 1)
- MMS22L (MMS22 like, DNA repair protein)
- POLA1 (DNA polymerase alpha 1, catalytic subunit)
- POLE4 (DNA polymerase epsilon 4, accessory subunit)
- POLE2 (DNA polymerase epsilon 2, accessory subunit)
- POLE (DNA polymerase epsilon, catalytic subunit)
- ZMIZ2 (zinc finger MIZ-type containing 2)
- RPA2 (replication protein A2)
- RPA3 (replication protein A3)
- CHRAC1 (chromatin accessibility complex subunit 1)
- RPA1 (replication protein A1)
- RPA4 (replication protein A4)
- POLE3 (DNA polymerase epsilon 3, accessory subunit)
- MCM3 (minichromosome maintenance complex component 3)
- PURA (purine rich element binding protein A)
- PURB (purine rich element binding protein B)
- PCNA (proliferating cell nuclear antigen)
- NEXMIF (neurite extension and migration factor)
- POLD1 (DNA polymerase delta 1, catalytic subunit)
- POLA2 (DNA polymerase alpha 2, accessory subunit)
- TOP1 (DNA topoisomerase I)
- POLD2 (DNA polymerase delta 2, accessory subunit)
